# urinary bladder muscle

Organism: Mus musculus
Source: Alliance of Genome Resources curated wild-type expression
Aspect: anatomical structure

Genes expressed here (2):
- Baalc (brain and acute leukemia, cytoplasmic): (TS28, immunohistochemistry) PMID:15749074
- Myh11 (myosin, heavy polypeptide 11, smooth muscle): (TS28, immunohistochemistry) PMID:26540309

Identifier: EMAPA:37791
Parent terms: part of bladder wall
